Organism: Rattus norvegicus
Source: Rat Genome Database Pathway Ontology annotations
Evidence codes: ISO sequence orthology

Genes annotated directly: ISO from SMPDB (27):
Akr1c3 Alox12 Alox12b Alox15 Alox15b Alox5 Cbr1 Cyp2b3 Cyp2c79 Cyp2e1 Cyp2j4 Cyp2u1 Cyp4f18 Cyp4f6 Ephx2 Ggt1 Gpx1 Lta4h Ltc4s Pla2g4b Prxl2b Ptgds Ptges Ptgis Ptgs1
Ptgs2 Tbxas1

Pathway: piroxicam pharmacodynamics pathway
The pathway of piroxicam-target interaction and of the biochemical or physiological responses to drug. The drug is a non-selective cyclooxygenase (COX) inhibitor. Genetic variations can cause differences in the response of the organism to the drug.
Identifier: PW:0001867
Parent terms: is a piroxicam drug pathway
